Organism: Homo sapiens
Source: Enrichr library GO Biological Process 2026
Set type: genes annotated to a Gene Ontology biological process
Resource: http://www.geneontology.org/

Genes (32):
GCG BRSK2 SRI GPLD1 PLA2G6 NR1H4 C2CD2L NR1D1 HLA-DRB1 KLF7 ABCA12 STX4 FOXA2 RFX6 ADCY8 EFNA5 PHPT1 ADRA2A STXBP4 BAIAP3 MRGPRE PPP3CB TRPM4 ADCY5 ALDOA
KCNK16 EPHA5 TUNAR PIM3 CDK16 NMU GNAS

Gene set: Regulation of Insulin Secretion Involved in Cellular Response to Glucose Stimulus (GO:0061178)
